Organism: Xenopus tropicalis
Source: Gene Ontology annotations
Aspect: molecular function
Evidence codes: IBA biological aspect of ancestor; IEA electronic annotation; ISS sequence or structural similarity

Genes annotated directly (2):
- sdha: enables, IEA; ISS; IBA
- sdhb: enables, IEA; ISS

GO term: succinate dehydrogenase (quinone) activity
Catalysis of the reaction: a quinone + succinate = a quinol + fumarate.
Identifier: GO:0008177
Parent terms: is a succinate dehydrogenase activity; is a oxidoreductase activity, acting on the CH-CH group of donors, quinone or related compound as acceptor
